Disease: spinocerebellar ataxia 25
Species: Rattus norvegicus
Database: Alliance of Genome Resources disease annotations
Description: An autosomal dominant cerebellar ataxia that is characterized by ataxia and sensory neuropathy, has material basis in repeat CAG expansion on chromosome 2p15-p21.
Identifier: DOID:0050974
Synonyms: SCA25; spinocerebellar ataxia type 25
Parent terms: is a autosomal dominant cerebellar ataxia
Evidence codes: IEA electronic annotation

Associated genes (1):
- Pnpt1 (polyribonucleotide nucleotidyltransferase 1): implicated via orthology, IEA based on PNPT1 (Hsa)
